GO term: positive regulation of thyroid hormone generation
Species: Rattus norvegicus
Database: Gene Ontology annotations
Description: Any process that activates or increases the frequency, rate or extent of thyroid hormone generation.
Identifier: GO:2000611
Parent terms: is a positive regulation of hormone metabolic process; is a regulation of thyroid hormone generation
Regulates: positively regulates thyroid hormone generation
Aspect: biological process
Evidence codes: IEA electronic annotation; IMP mutant phenotype; ISO sequence orthology; ISS sequence or structural similarity

Genes annotated directly (5):
- Ctns (cystinosin, lysosomal cystine transporter): involved in, IMP PMID:35695380
- Gata3 (GATA binding protein 3): involved in, ISO
- Hpn (hepsin): involved in, ISS; ISO
- Pax8 (paired box 8): involved in, ISS; IEA; ISO
- Slco1c1 (solute carrier organic anion transporter family, member 1c1): involved in, ISO
